Organism: Homo sapiens
Source: DSigDB
Evidence: kinase inhibitor profiling, Roche panel

Targets (7):
- CDK9 (cyclin dependent kinase 9): Ki 7.94328 nM
- CDK2 (cyclin dependent kinase 2): Ki 7.94328 nM
- MINK1 (misshapen like kinase 1): Ki 7.94328 nM
- CDC7 (cell division cycle 7): Ki 1.0 nM
- DYRK1A (dual specificity tyrosine phosphorylation regulated kinase 1A): Ki 12.5893 nM
- FLT3 (fms related receptor tyrosine kinase 3): Ki 3.98107 nM
- MAP4K4 (mitogen-activated protein kinase kinase kinase kinase 4): Ki 7.94328 nM

Compound: Kinome_245
